Organism: Homo sapiens
Source: Human Phenotype Ontology gene annotations

Genes with this phenotype in their diseases (1):
- FBXO22 (F-box protein 22): Tayoun-Maawali syndrome (OMIM:621184, 1/16)

Phenotype: Prenatal double bubble sign
Sonographic detection of a double bubble sign in the upper abdomen is strongly indicative of duodenal obstruction. One bubble represents fetal stomach, and the other is attributed to a dilated proximal part of the duodenum; continuity between both bubbles is required for the sign.
Identifier: HP:0025656
Parent terms: is a Abnormal fetal gastrointestinal system morphology
